# mmu-miR-17-3p

Organism: Mus musculus
Source: DIANA-TarBase v9

Targets supported by HITS-CLIP (171):
Ercc4, Msantd4, Sppl2a, Fnip1, Eea1, App, Vwa5a, mt-Nd5, Brd8, Rnf139, Zbtb40, Usp36, Hsd3b7, Flrt2, Igfbp4, Slc43a2, Larp4, Ctsh, Gpnmb, Celf1, Tpm3-rs7, Rock1, Cep170, Synj2, Zeb1,
Mbnl1, Atf1, Dock8, Ldha, Kat5, Cd36, Synj1, Birc3, Lyz1, Abl2, Kif3b, Skil, Cd44, Wdr7, Map4, Ankrd13a, Pcdh7, Zfp384, Mib1, Ncoa3, Reep5, Il4ra, Sf3b3, Ptch1, B4galt6,
Calm1, Calm2, Proser1, Med15, Fkbp15, Myo1e, Ranbp2, Rnf38, Camk2d, Gdap2, Plekhm3, Ell2, Ralgapa2, Wdfy3, Hccs, Lgals3, Fmnl3, Ints6, Dhx15, Cap1, Btbd7, Kdm5c, Hdac2, Rbm25, Mindy2,
Tpr, Zdhhc21, Cndp2, Crebrf, Tln1, Ankrd11, Etv3, Nrp2, Shoc2, Ubr4, Xpo7, Rbbp6, Slc2a1, Cdk17, Bscl2, Lgals3bp, Zfp451, Bptf, Gm49339, Zbtb34, Ogdh, Hells, Cox7a2l, Dpysl2, Specc1l,
Trpm7, Polr1a, Atf7, Neu1, Exosc10, Pik3r5, Smyd3, Rhot1, Lrp12, Stx5a, Nucb1, Usf3, Znrf2, Txnl1, Tnrc6a, Pabpc1, Zfp148, Rbm12, Rlim, Itm2b, Bltp2, Basp1, Zfp207, Napg, Jmjd1c,
Snx13, Lrp1, Rsbn1l, Axl, Ipo5, Kpnb1, Upf2, Rnf213, Vim, Uhmk1, Chd7, Gse1, Prr14l, Rab35, Mbtps2, Msl2, Cav2, Gatm, Ppp2ca, Herc1, Copg1, Son, Atxn1l, Adrb2, Kmt2e,
Mier1, Brcc3, Tnrc18, Abr, Psmg1, Ap3m1, Ripk2, Ist1, Akap10, Olfm1, Nab1, Tagln2, Itgb1, Nfxl1, Gpbp1, Tubgcp4, Endod1, Cnot2, Paip1, Pparg, Syncrip

Targets supported by HITS-CLIP, qCLASH (7):
Ago2, Brwd3, Copb1, Dync1h1, Macf1, Pip4p1, Sp1

Targets supported by qCLASH (258):
Kdm2a, Zfp24, Brd9, Diaph1, Agpat5, Psmg2, Fubp1, Rnf157, Ifngr2, Casp1, Brf2, Simc1, Cltc, Szt2, Ipo8, Yars1, Clic4, Mkrn1, Abcb10, Mtch2, Ufl1, Phf12, Rbm14, Phgdh, Strn,
Siah2, Pten, Tomm70a, Mapkapk2, Dock7, Otud4, Hbp1, Mark2, Noc3l, Nelfa, Rpl5, Rex1bd, Man2a1, Ppm1d, H2-M3, Rasip1, Klf7, Baz1b, Gm20605, Sap18, Khsrp, Pitpnb, Gng5, Phip, Fam120a,
Rpl7a, Cinp, Pcnx3, Cbfb, Dvl2, Chrac1, Sav1, Dnpep, Sel1l, Lars1, Tubb5, Kat6a, Xpnpep1, Birc6, Vps35l, Insig1, Ilf2, AI467606, Eml4, Lamp1, Zfp622, Rnf168, Copb2, Prpf19, Dnph1,
Poldip2, Jchain, Def6, Qtrt1, Pptc7, Dcun1d1, Sf3b4, Pdcd6ip, Ubr1, Foxo1, Rnf225, Psmb2, Maco1, Wbp1l, Efr3a, Patl1, Cog5, Rrm1, Cd99l2, Btg2, Gm20521, Virma, Snrpb, Eif3c, Eif4g1,
Sharpin, Tfb1m, Fbxo31, Lrp10, Thap2, Ftsj3, Slc35e3, Ccdc50, Ndufaf2, Abhd16a, Map4k1, Ncf4, Nf1, Tcof1, Hmgb2, Mki67, Tubb4b, Gars1, Nbas, Mbip, Kars1, Gnptab, Tcerg1, Mier3, Tmem161a,
Tmc8, Gm6525, Polr2d, Ddx54, H2-Q6, Ppp1r15b, Mcm5, Lmnb1, Gnl3, Slc12a6, Sspo, Ctsd, Rpl13, Tnfrsf12a, Map3k3, Trmt44, Limd2, Lrpprc, Zfp36, Ube2n, Nvl, Mtrex, Tmem234, Apobec3, Intu,
Xylb, Ythdf1, Dpagt1, Tmem128, Spag5, Coro7, Cd37, Rpl36a, Pa2g4, Mtor, Hsp90ab1, Pou2af1, Rpl35, Rpl31, Mettl25, Tmem38b, Bloc1s4, Ciita, U2af2, Zfp747, Mrfap1, Htt, Relch, Urb1, mt-Nd1,
Pnpla6, H2-T27, Ppp4r3a, Taf10, Srpk1, Prkci, Pigm, Scd2, Grk1, Ap2m1, Mycbp2, Mrpl28, Mars1, Rrp7a, Jarid2, Bckdhb, Atp6v0c, Pank3, Bax, Tbc1d20, Bmp2k, Zfp36l1, Zfp934, Trap1, Sec24b,
Setd1b, Arrdc3, Riox1, Mnt, Cers6, Ppan, Fchsd2, Oaz1, Rplp1, Phrf1, Mosmo, Sesn3, Ccz1, Txlna, Zfyve26, Dgkd, Fkbp3, Lrwd1, Laptm5, Lamtor3, Srcap, Pip4p2, Exoc8, Aicda, Lrch4,
Rsl24d1, Lrrc58, Tap2, Dr1, Mrpl13, Sdha, Rel, Fasn, Cdk12, Tnpo1, Slc3a2, Cct6a, Fam53c, Setd7, Gstt3, Slc25a44, Srp72, Exo1, Arpc5, Max, Rpl4, Jpt1, Pip4k2a, Ikzf3, Polr2j,
Prrc2a, Tle4, Synrg, Scfd1, Maz, Eif3f, Actr3, Rras2
